# C3A

Organism: Homo sapiens
Source: Harmonizome dataset CCLE Cell Line Gene Mutation Profiles
Set type: cell line
Association: gene-cell line associations by mutation of gene in cell line
Measurement: gene mutation by hybrid capture sequencing

Genes (94):
NCAM1, SORL1, ATM, NPM1, NIPBL, HSP90B1, CDK11B, MAML3, SSU72, PDGFRA, MAPK4, CLTCL1, ETV1, RECQL4, ITPR2, MET, CDK18, ADAM28, MAF, LIMK1, TEC, MECOM, KLK7, KRAS, MAP3K13,
CEP43, PDE4DIP, DVL1, STK31, BCAR1, ADGRG4, PRKCE, INHBA, FAAP20, TTBK1, GRIA3, PREX2, NR1H2, TTN, PCM1, MAP4K3, LAMP1, PGR, GUCY2C, MYH9, KMT2C, CDC73, TRPS1, LATS2, KDSR,
MAMDC4, ILK, TGS1, CNTN6, FN1, HIF1A, CACNB2, ADAM17, MSH3, CUBN, DNAH8, UBE3B, MAPK10, INSRR, COL14A1, TNFSF11, FLI1, TFEB, NOVA1, RBL1, RET, NPRL2, BMPR1A, LRP2, ADAMTSL3,
NFIA, ALPK1, FANCI, CDH2, ROBO2, PAX3, VEGFC, ABL2, PPP2CA, RCBTB2, FMN2, NPR1, MAP3K1, EIF4B, MAP3K14, NRAS, NEK3, EPHA6, FMO4
